Gene set: Multinodular goiter
Species: Homo sapiens
Database: Enrichr library DisGeNET
Set type: genes associated with a disease
Resource: https://www.disgenet.org

Genes (34):
CXCL10, SEL1L, MIR222, HT, HLA-C, CCL4, ID1, CCDC6, CLTC, TRIM24, TSHR, SLC4A1, IL13, KEAP1, CALCA, NKX2-1, IL15, IL16, RET, DICER1, CCL5, FOXE1, CCL4L2, CXCL8, PTCH1,
TPO, TG, F9, LGALS3, ALMS1, TCO, TAS2R38, CYP24A1, CCL4L1
